# negative regulation of T-helper 2 cell cytokine production

Organism: Macaca mulatta
Source: Gene Ontology annotations
Aspect: biological process
Evidence codes: IEA electronic annotation

Any process that stops, prevents or reduces the frequency, rate or extent of T-helper 2 cell cytokine production.

Genes annotated directly (3):
- ARG1 (arginase 1): involved in, IEA
- IFNB1 (interferon beta 1): involved in, IEA
- TBX21 (T-box transcription factor 21): involved in, IEA

Identifier: GO:2000552
Synonyms: negative regulation of Th2 cell cytokine production
Parent terms: is a negative regulation of T cell cytokine production; is a negative regulation of type 2 immune response; is a regulation of T-helper 2 cell cytokine production
Regulates: negatively regulates T-helper 2 cell cytokine production
